# ZNF569 (zinc finger protein 569)

Organism: Homo sapiens
Source: ChEA3 tissue library, adipose
Content: genes co-expressed with the factor in samples of this tissue

Co-expressed genes (300):
ZNF420, ZNF227, MIER3, ZNF197, LRIF1, ZNF846, ZNF143, RBAK, ZNF852, NAA50, NAE1, ZNF45, SLC35A5, MIER1, LIN9, GTPBP10, ZNF823, DNAJC24, ZNF222, VRK1, IFT74, LEMD3, PHOSPHO2, REEP3, NUP133,
ZNF502, UMAD1, STRN3, TRMT1L, ZNF221, INTS8, ORC3, C3orf38, ZFP69, ZNF260, ZNF573, ZNF670, HELQ, HCFC2, ZFP1, CEBPZ, SLF1, TOR1AIP1, ZNF30, IMPACT, ZNF461, CCDC47, FANCM, FBXO28, CCDC15,
UTP15, CUL5, CANX, ZMYM1, C5orf34, POT1, ZSCAN20, TMEM87A, MAP9, ZNF559-ZNF177, ZNF530, RAD17, AP3B1, SLC10A7, MYNN, ZNF146, MTM1, PIWIL4, LMBRD2, TFAM, TTC21B, PMS1, MOB1A, ZNF223, KLHL28,
SLC30A9, CNOT10, ZFP37, ABCB7, PUM3, LCORL, ACAP2, FSAF1, ABRAXAS1, HEMK2, ZFP82, TSLIG2, SMARCAD1, KDM1B, RNF2, SMARCA5, ZBTB11, PPP4R2, SLC12A2, VPS50, ATE1, FUBP3, CHM, NSMCE2, CDC27,
DPY19L4, RBAK-RBAKDN, METTL15, SLC4A1AP, CEP70, NUCKS1, FAM114A2, WASHC4, YWHABP2, SNX14, G2E3, ZBTB35, NSL1, SDCBP, OIP5, TBCE, MAK16, CCNJ, PRRG1, DHX40P1, PARN, SPAST, ZHX1-C8orf76, ANKRD26, KIAA1586,
UCHL5, LTN1, WDR47, KRT17P5, HAUS6, CD177, COP1, TRPC3, LYLDT1, USO1, THUMPD2, ZNF780B, PRIMPOL, AGPS, AASDHPPT, CEP44, FXYD6-FXYD2, RP11-1365D11.1, TRAPPC11, ALKBH8, DHX29, SCFD1, SOCS4, GTF3C3, NT5C3AP1,
RBM11, SLC25A32, ZBTB49, ZIM2, NAA16, TMEM59, TRMT61B, GPRASP3, MAEL, RP3-369A17.6, RP5-874C20.8, PHTF1, EPX, MPO, RP11-169K16.8, HSF2BP, RPRD1A, ZZZ3, CTD-2026G22.1, WRN, WFDC9, C6orf118, CATSPER3, SAAL1, RASAL1,
SPEM1, ZNF770, STYX, AC002985.3, ZNF12, CCDC62, TRIM23, LRRC34, PYDC1, MAT2B, FIP1L1, TCN1, DCAF6, USP25, RNF183, CHURC1-FNTB, THAP9, NVL, TAF2, GYPA, CBR4, MROH2B, ZNF567, CDC40, C2orf69,
ZNF225, GFM1, MTCL3, ZNF614, FKTN, NSUN3, PMF1-BGLAP, EXOC5, FSD1L, TMEM161B, FBXO38, RBM19, WWTR1, SLC25A12, IPMK, MPHOSPH6, EDEM3, SLC35D2, BBS7, CPSF4L, PGGT1B, LARS1, UBLCP1, AMN1, TM9SF3,
AQP7P3, ARPC4-TTLL3, TRIQK, ZNF410, ATP11C, INMT-MINDY4, ZNF17, LY75-CD302, APOBEC3H, MED17, RPS6KC1, ZDHHC20, SKOR1, USP47, C21orf91, LARP4, TARS3, VASP, CCDC112, TBATA, PRRG2, NUDT12, MACO1, PLRG1, ZNF879,
CFAP20DC, ZBTB41, DRP2, LIPT2, RIC1, ZNF626, TDP1, LYPLAL1, HAUS2, GAL3ST1, PKIA, NLRP6, CATSPER2P1, ELMOD2, CSNK1G3, RPE, PHF20L1, PIP4P2, ZNF250, ARL5A, MSANTD3-TMEFF1, ZNF140, HBS1L, DNAJB14, SKIC3,
CCDC25, ZNF649, DHX40, ING3, ELL3, RMP64, OBI1, AIMP1, CETN3, NKAPD1, SHF, ARL6, VBP1, PRPF4, UBE3A, TMEM167A, THRAP3, ZNF354C, PRPH, ZNF34, BCCIP, VPS26A, PEX1, ZBTB1, TRAPPC13
